Gene list: Cystinosis
Species: Homo sapiens
Database: Enrichr library Rare Diseases AutoRIF Gene Lists
Set type: genes associated with a disease
Resource: https://amp.pharm.mssm.edu/geneshot/

Genes (148):
- ABO (ABO, alpha 1-3-N-acetylgalactosaminyltransferase and alpha 1-3-galactosyltransferase)
- ACE (angiotensin I converting enzyme)
- AGRP (agouti related neuropeptide)
- AIFM1 (apoptosis inducing factor mitochondria associated 1)
- AKT1 (AKT serine/threonine kinase 1)
- AKT2 (AKT serine/threonine kinase 2)
- ANKAR (ankyrin and armadillo repeat containing)
- APOE (apolipoprotein E)
- AQP2 (aquaporin 2)
- ARC (activity regulated cytoskeleton associated protein)
- ASL (argininosuccinate lyase)
- ASPA (aspartoacylase)
- ATP2A3 (ATPase sarcoplasmic/endoplasmic reticulum Ca2+ transporting 3)
- ATP7A (ATPase copper transporting alpha)
- AVP (arginine vasopressin)
- AVPR2 (arginine vasopressin receptor 2)
- BAD (BCL2 associated agonist of cell death)
- BECN1 (beclin 1)
- C3 (complement C3)
- CA2 (carbonic anhydrase 2)
- CASP1 (caspase 1)
- CASP3 (caspase 3)
- CASP4 (caspase 4)
- CASP7 (caspase 7)
- CAST (calpastatin)
- CD19 (CD19 molecule)
- CD2 (CD2 molecule)
- CD2AP (CD2 associated protein)
- CD36 (CD36 molecule (CD36 blood group))
- CD63 (CD63 molecule)
- CD68 (CD68 molecule)
- CHST6 (carbohydrate sulfotransferase 6)
- CIC (capicua transcriptional repressor)
- CIT (citron rho-interacting serine/threonine kinase)
- CLC (Charcot-Leyden crystal galectin)
- CLCN5 (Cl-/H+ antiporter 5)
- CLN3 (CLN3 lysosomal/endosomal transmembrane protein, battenin)
- COL1A1 (collagen type I alpha 1 chain)
- COL1A2 (collagen type I alpha 2 chain)
- COL4A3 (collagen type IV alpha 3 chain)
- COL4A5 (collagen type IV alpha 5 chain)
- CTNS (cystinosin, lysosomal cystine transporter)
- CYP27B1 (cytochrome P450 family 27 subfamily B member 1)
- DCD (dermcidin)
- DTNB (dystrobrevin beta)
- EBP (EBP cholestenol delta-isomerase)
- EFS (embryonal Fyn-associated substrate)
- EGFR (epidermal growth factor receptor)
- ERF (ETS2 repressor factor)
- ERG (ETS transcription factor ERG)
- ESPN (espin)
- F12 (coagulation factor XII)
- FAS (Fas cell surface death receptor)
- FER (FER tyrosine kinase)
- FEV (FEV transcription factor, ETS family member)
- FGF23 (fibroblast growth factor 23)
- FGG (fibrinogen gamma chain)
- FN3K (fructosamine 3 kinase)
- G6PD (glucose-6-phosphate dehydrogenase)
- GALT (galactose-1-phosphate uridylyltransferase)
- GAPDH (glyceraldehyde-3-phosphate dehydrogenase)
- GHR (growth hormone receptor)
- GLA (galactosidase alpha)
- GPI (glucose-6-phosphate isomerase)
- HAVCR1 (hepatitis A virus cellular receptor 1)
- HBA1 (hemoglobin subunit alpha 1)
- HGF (hepatocyte growth factor)
- HK2 (hexokinase 2)
- HP (haptoglobin)
- IGF1R (insulin like growth factor 1 receptor)
- IGF2R (insulin like growth factor 2 receptor)
- IL18R1 (interleukin 18 receptor 1)
- IL1B (interleukin 1 beta)
- IL1R1 (interleukin 1 receptor type 1)
- IL36R (interleukin 36 receptor)
- ITK (IL2 inducible T cell kinase)
- KIF5B (kinesin family member 5B)
- KRT12 (keratin 12)
- KRT3 (keratin 3)
- LAMP2 (lysosome associated membrane protein 2)
- LARS1 (leucyl-tRNA synthetase 1)
- LCAT (lecithin-cholesterol acyltransferase)
- LCT (lactase)
- LOX (lysyl oxidase)
- LRP2 (LDL receptor related protein 2)
- M6PR (mannose-6-phosphate receptor, cation dependent)
- MAG (myelin associated glycoprotein)
- MAK (male germ cell associated kinase)
- MAL (mal, T cell differentiation protein (MAL blood group))
- MC1R (melanocortin 1 receptor)
- MPDU1 (mannose-P-dolichol utilization defect 1)
- MSC (musculin)
- MTHFR (methylenetetrahydrofolate reductase)
- MTOR (mechanistic target of rapamycin kinase)
- MYC (MYC proto-oncogene, bHLH transcription factor)
- MYH7 (myosin heavy chain 7)
- NKX2-1 (NK2 homeobox 1)
- NLRP3 (NLR family pyrin domain containing 3)
- OCRL (OCRL inositol polyphosphate-5-phosphatase)
- PAH (phenylalanine hydroxylase)
- PCNA (proliferating cell nuclear antigen)
- PKD2 (polycystin 2, transient receptor potential cation channel)
- PKHD1 (PKHD1 ciliary IPT domain containing fibrocystin/polyductin)
- POLE (DNA polymerase epsilon, catalytic subunit)
- PRKN (parkin RBR E3 ubiquitin protein ligase)
- PRL (prolactin)
- PTH (parathyroid hormone)
- PYCARD (PYD and CARD domain containing)
- RAB27A (RAB27A, member RAS oncogene family)
- RBP4 (retinol binding protein 4)
- REN (renin)
- RILP (Rab interacting lysosomal protein)
- RP2 (RP2 activator of ARL3 GTPase)
- SCARB2 (scavenger receptor class B member 2)
- SCD (stearoyl-CoA desaturase)
- SERPINF1 (serpin family F member 1)
- SHPK (sedoheptulokinase)
- SIRT3 (sirtuin 3)
- SLC31A1 (solute carrier family 31 member 1)
- SLC45A2 (solute carrier family 45 member 2)
- SLC4A11 (solute carrier family 4 member 11)
- SLC66A1 (solute carrier family 66 member 1)
- SLC7A11 (solute carrier family 7 member 11)
- SP1 (Sp1 transcription factor)
- SQSTM1 (sequestosome 1)
- SRC (SRC proto-oncogene, non-receptor tyrosine kinase)
- STS (steroid sulfatase)
- TACSTD2 (tumor associated calcium signal transducer 2)
- TAT (tyrosine aminotransferase)
- TBX1 (T-box transcription factor 1)
- TFEB (transcription factor EB)
- TG (thyroglobulin)
- TGFBI (transforming growth factor beta induced)
- TIMELESS (timeless circadian regulator)
- TJP1 (tight junction protein 1)
- TLE5 (TLE family member 5, transcriptional modulator)
- TMEM26 (transmembrane protein 26)
- TNF (tumor necrosis factor)
- TRH (thyrotropin releasing hormone)
- TRIO (trio Rho guanine nucleotide exchange factor)
- TRPA1 (transient receptor potential cation channel subfamily A member 1)
- TRPM2 (transient receptor potential cation channel subfamily M member 2)
- TRPV1 (transient receptor potential cation channel subfamily V member 1)
- TRPV3 (transient receptor potential cation channel subfamily V member 3)
- UBIAD1 (UbiA prenyltransferase domain containing 1)
- VNN3P (vanin 3, pseudogene)
- WT1 (WT1 transcription factor)
- YBX3 (Y-box binding protein 3)
